defense response to virus
Escherichia coli K-12, Gene Ontology annotations

Reactions triggered in response to the presence of a virus that act to protect the cell or organism.

Identifier: GO:0051607
Synonyms: antiviral response; defence response to virus; defense response to viruses
Parent terms: is a defense response; is a response to virus
Aspect: biological process
Evidence codes: IDA direct assay; IEA electronic annotation; IMP mutant phenotype

Genes annotated directly (10):
- abpB (putative helicase YfjK): acts upstream of or within, IMP PMID:25224971
- cas1 (multifunctional nuclease Cas1): involved in, IEA
- cas3 (CRISPR-associated endonuclease/helicase Cas3): acts upstream of or within, IDA PMID:18703739; IMP PMID:21699496
- abpA (anti-bacteriophage protein): acts upstream of or within, IMP PMID:25224971
- casC (type I-E CRISPR system Cascade subunit CasC): acts upstream of or within, IMP PMID:18703739
- cobB (CobB-S;protein-lysine deacetylase/desuccinylase/lipoamidase): acts upstream of or within, IMP PMID:25516616
- casD (type I-E CRISPR system Cascade subunit CasD): acts upstream of or within, IDA PMID:18703739 | involved in, IEA
- casB (type I-E CRISPR system Cascade subunit CasB): acts upstream of or within, IMP PMID:18703739
- casA (type I-E CRISPR system Cascade subunit CasA): acts upstream of or within, IMP PMID:18703739
- casE (pre-CRISPR RNA endonuclease): acts upstream of or within, IMP PMID:18703739
